# Sezary syndrome

Organism: Homo sapiens
Source: Enrichr library Rare Diseases GeneRIF ARCHS4 Predictions
Set type: genes associated with a disease
Resource: https://www.ncbi.nlm.nih.gov/gene/about-generif

Genes (200):
ABTB1, ADAM8, ADCY7, ADGRE2, ADGRE5, AKNA, AOAH, AP5B1, APBB1IP, APOBR, ARAP1, ARHGAP25, ARHGAP27, ARHGAP30, ARHGAP4, ARHGAP45, ARHGAP9, ARHGEF1, ARRB2, BCL3, BTN3A1, BTN3A3, CARD11, CCDC88B, CD3E,
CD4, CD48, CD53, CDC42SE1, CFP, CORO1A, CSF2RB, CSK, CTSS, CYLD, CYTH1, CYTH4, CYTIP, DEF6, DENND1C, DOCK2, DOCK8, DPEP2, EFHD2, EHBP1L1, EHD1, ELF4, ETS1, EVI2B, FGD3,
FGR, FMNL1, FYB1, GBP2, GMIP, GNAI2, GPSM3, GRK2, GRK6, HCK, HCLS1, HELZ2, HLA-A, HLA-B, HLA-C, HLA-E, ICAM3, IKZF1, IL10RA, IL16, IL17RA, IL4R, IL6R, IRF1, IRF9,
ISG20, ITGAL, ITGAX, JAK3, JAML, KDM6B, KLF13, LAPTM5, LCP1, LCP2, LGALS9, LILRB2, LILRB3, LITAF, LRCH4, LRRC25, LSP1, LYN, MAN2B1, MCL1, MGAT1, MLLT6, MOB3A, MPEG1, MX2,
MYO1F, MYO1G, MYO9B, NADK, NBEAL2, NCF1, NCF1B, NCF1C, NCF2, NCKAP1L, NFAM1, NFKB1, NFKB2, NLRC5, NOD2, OAS2, OSCAR, PARP10, PARP14, PARVG, PIK3CD, PIK3R5, PILRA, PLCB2, PLEKHO2,
PPM1M, PPP1R18, PRKCD, PRKCH, PSD4, PSTPIP1, PTAFR, PTK2B, PTPN6, PTPRC, RAC2, RAPGEF1, RASA3, RASAL3, RASGRP2, RASSF5, RELB, RHOG, RIN3, RIPOR2, RNF149, RNF166, RNF19B, RNF213, RPS6KA1,
RUNX3, SASH3, SBNO2, SECTM1, SELPLG, SH3BP1, SIGLEC9, SIPA1, SLC12A6, SLFN5, SMAP2, SPI1, SSH2, STAT5B, STAT6, STK10, STK4, STX11, SUN2, TAGAP, TAP1, TBC1D10C, TCIRG1, TEP1, TFEB,
TGFB1, THEMIS2, TLN1, TLR2, TLR8, TMC6, TMC8, TMEM127, TNFAIP2, TNFAIP8, TNFRSF14, TNFRSF1B, TNIP1, TRAF1, TRIM22, TRIM25, TYK2, VASP, VAV1, VSIR, WAS, WIPF1, XPO6, ZAP70, ZDHHC18
